Organism: Homo sapiens
Source: Enrichr library Orphanet Augmented 2021
Set type: genes associated with a disease
Resource: http://www.orphadata.org/

Genes (101):
- MORC3 (MORC family CW-type zinc finger 3)
- RASA2 (RAS p21 protein activator 2)
- LYST (lysosomal trafficking regulator)
- RBL2 (RB transcriptional corepressor like 2)
- RAB27A (RAB27A, member RAS oncogene family)
- SMCHD1 (structural maintenance of chromosomes flexible hinge domain containing 1)
- AFTPH (aftiphilin)
- PPTC7 (protein phosphatase targeting COQ7)
- GVINP1 (GTPase, very large interferon inducible pseudogene 1)
- TGFBR2 (transforming growth factor beta receptor 2)
- EDEM1 (ER degradation enhancing alpha-mannosidase like protein 1)
- OSBPL8 (oxysterol binding protein like 8)
- USP34 (ubiquitin specific peptidase 34)
- MAP3K2 (mitogen-activated protein kinase kinase kinase 2)
- STK4 (serine/threonine kinase 4)
- UBR2 (ubiquitin protein ligase E3 component n-recognin 2)
- GNA13 (G protein subunit alpha 13)
- LPIN2 (lipin 2)
- ELK4 (ETS transcription factor ELK4)
- FOXN2 (forkhead box N2)
- ATP11B (ATPase phospholipid transporting 11B (putative))
- ITCH (itchy E3 ubiquitin protein ligase)
- MOB1A (MOB kinase activator 1A)
- CAB39 (calcium binding protein 39)
- DENND4C (DENN domain containing 4C)
- PUS10 (pseudouridine synthase 10)
- STK17B (serine/threonine kinase 17b)
- WASHC4 (WASH complex subunit 4)
- EXOC8 (exocyst complex component 8)
- DPYD (dihydropyrimidine dehydrogenase)
- PARP4 (poly(ADP-ribose) polymerase family member 4)
- IFNAR2 (interferon alpha and beta receptor subunit 2)
- NFKB1 (nuclear factor kappa B subunit 1)
- SH3GLB1 (SH3 domain containing GRB2 like, endophilin B1)
- DDX60L (DExD/H-box 60 like)
- USP38 (ubiquitin specific peptidase 38)
- SPOPL (speckle type BTB/POZ protein like)
- ACSL4 (acyl-CoA synthetase long chain family member 4)
- RPS6KA3 (ribosomal protein S6 kinase A3)
- TMED5 (transmembrane p24 trafficking protein 5)
- MIER1 (MIER1 transcriptional regulator)
- HSD17B11 (hydroxysteroid 17-beta dehydrogenase 11)
- ERAP1 (endoplasmic reticulum aminopeptidase 1)
- ZNF800 (zinc finger protein 800)
- ACSL5 (acyl-CoA synthetase long chain family member 5)
- PTBP3 (polypyrimidine tract binding protein 3)
- VPS54 (VPS54 subunit of GARP complex)
- ELF1 (E74 like ETS transcription factor 1)
- USP24 (ubiquitin specific peptidase 24)
- AGPS (alkylglycerone phosphate synthase)
- TGOLN2 (trans-golgi network protein 2)
- TRIP12 (thyroid hormone receptor interactor 12)
- PCGF5 (polycomb group ring finger 5)
- DPP8 (dipeptidyl peptidase 8)
- SNRK (SNF related kinase)
- OTUD4 (OTU deubiquitinase 4)
- TMF1 (TATA element modulatory factor 1)
- USP25 (ubiquitin specific peptidase 25)
- VPS13C (vacuolar protein sorting 13 homolog C)
- MTM1 (myotubularin 1)
- TANK (TRAF family member associated NFKB activator)
- SMC5 (structural maintenance of chromosomes 5)
- JAK1 (Janus kinase 1)
- ATP7A (ATPase copper transporting alpha)
- BACH1 (BTB domain and CNC homolog 1)
- MBNL1 (muscleblind like splicing regulator 1)
- TAB3 (TGF-beta activated kinase 1 (MAP3K7) binding protein 3)
- APOL6 (apolipoprotein L6)
- LNPEP (leucyl and cystinyl aminopeptidase)
- TENT2 (terminal nucleotidyltransferase 2)
- USP15 (ubiquitin specific peptidase 15)
- DDX3X (DEAD-box helicase 3 X-linked)
- XRN1 (5'-3' exoribonuclease 1)
- STXBP5 (syntaxin binding protein 5)
- PIKFYVE (phosphoinositide kinase, FYVE-type zinc finger containing)
- PPP4R3B (protein phosphatase 4 regulatory subunit 3B)
- DENND4A (DENN domain containing 4A)
- FBXL3 (F-box and leucine rich repeat protein 3)
- TPP2 (tripeptidyl peptidase 2)
- ABHD13 (abhydrolase domain containing 13)
- ACAP2 (ArfGAP with coiled-coil, ankyrin repeat and PH domains 2)
- SCAF11 (SR-related CTD associated factor 11)
- RP2 (RP2 activator of ARL3 GTPase)
- HIPK3 (homeodomain interacting protein kinase 3)
- EDEM3 (ER degradation enhancing alpha-mannosidase like protein 3)
- ITSN2 (intersectin 2)
- SP3 (Sp3 transcription factor)
- SETX (senataxin)
- ROCK1 (Rho associated coiled-coil containing protein kinase 1)
- ACTR3 (actin related protein 3)
- PRKAA1 (protein kinase AMP-activated catalytic subunit alpha 1)
- SAMD9 (sterile alpha motif domain containing 9)
- CNOT6L (CCR4-NOT transcription complex subunit 6 like)
- SLC12A6 (solute carrier family 12 member 6)
- RESF1 (retroelement silencing factor 1)
- RICTOR (RPTOR independent companion of MTOR complex 2)
- ASXL2 (ASXL transcriptional regulator 2)
- VCPIP1 (valosin containing protein interacting protein 1)
- TRAPPC8 (trafficking protein particle complex subunit 8)
- TUT7 (terminal uridylyl transferase 7)
- LPGAT1 (lysophosphatidylglycerol acyltransferase 1)

Gene set: Symptomatic form of Coffin-Lowry syndrome in female carriers ORPHA:276630
